Organism: Homo sapiens
Source: MSigDB 2026.2.Hs, WikiPathways

Members (12):
BLVRA, STAT3, IL6, IL1A, JAK1, IL10RB, STAT2, IL10, IL10RA, BLVRB, HMOX1, STAT1

Set: WP_IL10_ANTI_INFLAMMATORY_SIGNALING
IL10 anti inflammatory signaling
Exact source: WP4495
